# paternal pronucleus migrates early emb

Organism: Caenorhabditis elegans
Source: WormBase phenotype annotations

Instead of the maternal pronucleus migrating to the posterior end of the one-cell embryo, the paternal pronucleus migrates to meet the maternal pronucleus in the anterior end.

Genes whose perturbation gives this phenotype (1):
- klp-18 (Kinesin motor domain-containing protein): (RNAi) WBPaper00005599

Identifier: WBPhenotype:0001154
Parent terms: is a pronuclear migration defective early emb
